TG(18:1(11Z)/18:3(6Z,9Z,12Z)/20:2n6)
Homo sapiens, Harmonizome dataset HMDB Metabolites of Enzymes

Link: http://www.hmdb.ca/metabolites/HMDB49416
Set type: metabolite
Association: protein-metabolite associations by manual literature curation
Measurement: association by literature curation

Genes (34):
CEL DGAT2 MOGAT2 CES1 MGLL CPT1B CETP LIPE PNPLA4 PNLIPRP1 APOA1 DGAT1 PLB1 APOB LIPG APOA4 MOGAT3 LIPF P4HB CPT1A APOA5 LPL APOC3 MOGAT1 MTTP
LIPC PNLIP APOE CPT2 SLC27A1 PNPLA3 PNLIPRP2 CD36 LIPA
